submandibular salivary gland formation
Mus musculus, Gene Ontology annotations

The developmental process pertaining to the initial formation of a submandibular salivary gland. This process begins with a thickening of the epithelium next to the tongue and ends when a bud linked to the oral surface is formed.

Identifier: GO:0060661
Parent terms: is a anatomical structure formation involved in morphogenesis; part of salivary gland morphogenesis
Aspect: biological process
Evidence codes: IMP mutant phenotype

Genes annotated directly (1):
- Fgf10 (fibroblast growth factor 10): acts upstream of or within, IMP (results in formation of salivary gland) PMID:11062007
